Corneal erosion
Homo sapiens, DisGeNET, all sources

UMLS: C0392163
Class: Disease or Syndrome

Score 0.1 to 0.3 (33):
ALDH3A2, ALOX12B, COL4A3, COL4A4, COL4A5, COL7A1, COL17A1, FGFR2, FOXE3, FOXC2, GJB2, HLA-B, MMP1, TGFBI, TGM1, ELP1, TP63, IKZF1, SPINT2, GJB6, PRDM5, KIFBP, ABCA12, MBTPS2, FERMT1,
SLC39A4, ALOXE3, GNPTAB, ZNF469, TWIST2, CERS3, PNPLA1, NIPAL4
